Organism: Homo sapiens
Source: ChEA3 tissue library, ovary
Content: genes co-expressed with the factor in samples of this tissue

Co-expressed genes (300):
LRRTM1, FOXP4, NRXN2, FOXD4, C1QL4, VASN, TMEM132E, LRRC4B, C1QTNF4, GPRC5B, VAX2, RP11-697E2.12, FOXD4L1, ARX, FLRT1, GPR20, ALX4, ROR2, PCDH8, RTN4R, PAX2, RP11-496I2.7, CASKIN1, RBMXL3, PCDHB18P,
CMTM5, ZBTB12, GRK1, GLI2, TSC2, ZNF786, MXRA5Y, NOTCH3, MEX3A, NTN3, RP13-395E19.2, KCNC1, CTNNA2, FAM181A, VWFP1, PCDHA2, MAFIP, GLIS2, FGF17, MED12, TNRC18, INTS1, RAX2, AL034550.1, DNAAF5,
BTBD17, SEMA3G, ALK, RP11-49P4.7, CENPVL3, ZNF703, TECPR2, CD248, TCF7L1, PDZD4, ARMC5, DVL3, SLIT1, MAML3, TTYH3, TPBGL, SSPOP, TRIL, TCEA2, HS6ST1P1, RPTOR, PDK2, SPSB3, WDR24, IRF2BPL,
MAG, AC009336.19, CCDC78, AP000344.4, LRPAP1, KCP, RP11-736N17.11, ARHGEF17, KCNA5, GARS1P1, PCDHA1, AC007389.1, KCNH2, WDR6, SIX6, LLGL1, TBL2, NAA60, GDF5, CPXM1, CHERP, ST8SIA2, ZNF648, ZNF853, ADRA1D,
MAPK8IP3, FAM171A2, KCND3, CCDC71, RPL5P7, DNASE1L2, ZBTB45P1, CHRNA1, WNT9A, SCN5A, RP11-335E8.1, CGB1, ZIC4, ZNF618, SCARF2, MATN4, BRI3P1, KRABD3, EBLN1, AC112497.1, KCNG3, DIO3, PRRT4, RP1-137F1.3, RP11-460E7.8,
TSSK2, GPR162, TELO2, SLC7A8, SNHG33, PDIA4, SLC18A3, AC079112.1, HOXD11, BCAN, CHRNG, AC005336.5, ZNF212, WDR86, B4GALNT4, ATP2B3, PCGF2, ZNF425, NHLRC4, SV2B, ZIC1, FOXO3B, NTHL1, FGFR1, RCOR2,
AC012358.4, GRM4, NELL1, GOLGA2P8, LRIG1, CHTF18, CACNA2D2, DLX3, OAF, H3C13, RP11-496I2.4, AC009517.2, USH1G, ZNF282, CENPVL1, RP11-141O19.1, H3C6, SYS1, SV2C, PGAP3, DTX1, CPA1, PRKAR1B, KCNJ12, RHBDL1,
PCDHA7, ZSCAN25, PPY2P, VPS37D, MGRN1, CLIP3, XAB2, RP4-800G7.2, CYP26B1, RP11-670N15.2, CCNF, RP11-293B20.2, LRP4, DACT2, HOXD13, PTPN23, OTOG, H2AC16, VN1R25P, PFN3, DIPK1B, CXXC5, DMRT3, PYY, FZD2,
E4F1, GPR135, H2BC15, CREBBP, PHC1P1, SOX11, PKD1P6, RP11-325L12.3, PKD1P1, CRTC1, PAX8, TCF3, CRAMP1, H3C11, SLC60A1, ATN1, POLR2A, EFEMP2, KCNF1, AC010975.2, DOC2B, VWF, CTB-180A7.8, PLXNA2, SLC22A12,
LGI3, PPP1R13B, LDB1, ZNF205, SPATA25, DPYSL4, H4C1, H4C14, ASB12, RP11-1212A22.1, MYADML2, RUSF1, HOXD9, EIF4H, INSRR, TSPAN32, ELOA3P, RNF157, RP11-46I1.2, H4C9, RP11-747H12.4, HNRNPA3, NGFR, SLC13A4, CRIPAK,
H3C12, HCFC1, CIZ1, FGFRL1, RPL36P18, LSM14B, EHMT2, MED26, ASPNAT, RIPPLY1, FAM43A, GSTP1P1, RP11-644F5.12, DMBX1, TGFB3, CD276, AC092162.2, TBL3, AC004840.8, KEAP1, FAM90A1, CPNE6, PCDHB6, MCM2, ARHGEF40,
ZNF598, TMEM108, RP11-613H2.1, TRAPPC5, ADRA2C, METTL24, CACNG5, WIZ, NCK2, MPP3, SNX21, DUSP9, DDX11, RHBDL3, PIGQ, GAS1, SOX21, BRD4, H4C10P, EEF1B2P7, TTYH2, NRARP, OR7E31P, TMEM132A, MCCD1P2

Transcription factor: LHX1 (LIM homeobox 1)
